transcription factor TFIIE complex
Caenorhabditis elegans, Gene Ontology annotations

A transcription factor which in humans consists of a complex of two alpha and two beta chains. Recruits TFIIH to the initiation complex and helps activate both RNA polymerase II and TFIIH.

Identifier: GO:0005673
Parent terms: is a RNA polymerase II transcription regulator complex; part of RNA polymerase II, holoenzyme
Aspect: cellular component
Evidence codes: IBA biological aspect of ancestor; IEA electronic annotation; IPI physical interaction

Genes annotated directly (2):
- gtf-2E1 (HTH TFE/IIEalpha-type domain-containing protein): part of, IPI with gtf-2E2 PMID:11113176; IBA
- gtf-2E2 (Transcription initiation factor IIE subunit beta): part of, IPI with gtf-2E1 PMID:11113176; IEA; IBA
